# Thex_453, allen brain

Organism: Homo sapiens
Source: Human Reference Atlas ASCT+B tables
Organ: allen brain
References: Siletti, Kimberly et al. 2022. "Transcriptomic diversity of cell types across the adult human brain." bioRxiv. https://doi.org/10.1101/2022.10.12.511898; https://doi.org/10.1101/2022.10.12.511898

Gene markers (3):
- RGS16 (regulator of G protein signaling 16)
- CARTPT (CART prepropeptide)
- PNOC (prepronociceptin)

Located in: brain
